Disease: intrahepatic cholestasis of pregnancy 3
Species: Saccharomyces cerevisiae S288C
Database: Alliance of Genome Resources disease annotations
Description: An intrahepatic cholestasis of pregnancy characterized by autosomal dominant inheritance that has material basis in mutation in the ABCB4 gene on chromosome 7q21.
Identifier: DOID:0070229
Synonyms: ICP3; pregnancy related cholestasis 3
Parent terms: is a autosomal dominant disease; is a intrahepatic cholestasis of pregnancy
Evidence codes: IEA electronic annotation

Associated genes (1):
- STE6 (ATP-binding cassette a-factor transporter STE6): implicated via orthology, IEA based on ABCB4 (Hsa)
